# GOBP_FLAVONE_METABOLIC_PROCESS

Organism: Homo sapiens
Source: MSigDB 2026.2.Hs, GO biological process

flavone metabolic process

Members (10):
UGT1A7, UGT1A10, UGT1A9, LCT, UGT1A8, UGT1A6, UGT1A1, UGT1A4, UGT1A3, UGT1A5

Exact source: GO:0051552
